Organism: Mus musculus
Source: miEAA, miRTarBase mature

microRNAs (7):
- mmu-miR-669h-3p
- mmu-miR-466d-5p
- mmu-miR-466k
- mmu-miR-466l-5p
- mmu-miR-669k-3p
- mmu-miR-675-3p
- mmu-miR-466i-5p

microRNA set: P4ha3
